# SY-5609

Organism: Homo sapiens
Source: DGIdb

Targets (4):
- BRAF (B-Raf proto-oncogene, serine/threonine kinase): JAX-CKB
- CDK12 (cyclin dependent kinase 12): inhibitor; GuideToPharmacology
- CDK7 (cyclin dependent kinase 7): inhibitor; GuideToPharmacology
- CDK9 (cyclin dependent kinase 9): inhibitor; GuideToPharmacology
